basal laminar drusen
Homo sapiens, GenCC gene-disease validity submissions

Identifier: MONDO:0007472

Genes (1):
- CFH (complement factor H): strong (autosomal dominant, Ambry Genetics); limited (unknown, Labcorp Genetics (formerly Invitae)) PMID:17210858 PMID:18252232
